Organism: Caenorhabditis elegans
Source: Gene Ontology annotations
Aspect: molecular function
Evidence codes: IBA biological aspect of ancestor; IEA electronic annotation; ISS sequence or structural similarity

Genes annotated directly (4):
- Y50E8A.6: enables, IEA; IBA
- gpdh-1: enables, ISS PMID:14644776
- gpdh-3: enables, IEA; IBA
- gpdh-2: enables, ISS PMID:10393177; ISS PMID:14644776

GO term: glycerol-3-phosphate dehydrogenase (quinone) activity
Catalysis of the reaction: sn-glycerol 3-phosphate + a quinone = glycerone phosphate + a quinol.
Identifier: GO:0004368
Parent terms: is a oxidoreductase activity, acting on the CH-OH group of donors, quinone or similar compound as acceptor
